Organism: Homo sapiens
Source: ChEA3 tissue library, ovary
Content: genes co-expressed with the factor in samples of this tissue

Co-expressed genes (300):
RP11-159H10.1, KRT8P35, RP4-714D9.4, SOCS5P4, HMGB3P15, RP11-430L17.1, NRBF2P5, IMMP1L, RP11-478B9.3, DGCR5, MTND6P4, RP11-49I11.2, RP11-22B10.3, NPM1P21, RP11-257I8.1, HNRNPA1P23, RAB39A, TRMT11, AC005740.4, OPRD1, RPS3AP33, HSPA8P16, NPM1P24, ANXA2P2, HNRNPCP3,
MTCO3P17, AC009963.6, MTND4LP30, NPM1P12, RP11-747H12.5, CBX3P9, RP3-382I10.3, SDHCP2, RP11-382H24.2, COX6CP8, KRABD2, RP11-332O19.2, AC079834.1, ALPK1, RP11-744D14.1, DCAF13P3, PHOX2B, OR7E33P, CADM2, RSL24D1P1, RPL31P7, BNIP3P29, RP11-56P9.8, HORMAD1, DYNLL2,
RP5-1132H15.3, AL121657.4, UBE2L5, RP11-11M20.2, ERMN, ANP32BP3, FAM133CP, KRT18P61, AC138517.6, CTD-2179L22.1, ZNF579, P2RY14, HSPD1P6, RP11-86K22.1, TULP1, RPS4XP17, RNASE7, RPL5P18, AGGF1P3, MYH3, MPHOSPH8, TMBIM7P, AGGF1P2, LY75-CD302, HAUS6P3,
CDK11A, RP11-419C19.3, RAB41, CYP3A7-CYP3A51P, OR7E117P, CTD-2501B8.1, RPS3AP25, R3HCC1, CTAGE11P, RP3-415N12.1, PAX1, FARSBP1, SERBP1P3, AC107982.4, RPL7P42, THAP12P2, OR4A14P, CEP162, AC090498.1, SP7, HIGD1C, POLR3C, AC006328.1, AC012005.2, ZFP30,
ZNF507, MED6, C16orf90, CCDC30, RP11-477L16.2, RP11-375N9.2, RP11-42O15.2, HMGB4, PAICSP4, CTA-415G2.2, ATF4P1, ATF4P2, RPS12P28, TERF1P1, RP11-204E4.4, IL33R, SEL1L2, VIT, TLK1P1, ZNF736P8Y, AC097721.1, VDAC1P2, FTLP10, SETP11, MTND1P34,
RP11-2G17.1, RP11-310H4.6, CAAP1, RP11-325E14.2, NPM1P28, HNRNPA1P73, IKZF3, RPL23AP52, RP11-5A11.2, RP5-916O11.3, RPL12P14, HSFY1, MTND2P40, RP11-18B3.3, FAM204BP, AC005776.1, ADAM5, RP13-93L13.1, CDCA3, AC023128.2, RP11-481A20.10, GPX1P2, SENP2, BTBD10P2, AC092106.1,
ETF1P1, RP11-317B7.2, PPATP1, AC009302.2, RP11-107K17.2, WASHC2FP, SETP22, RP11-178C3.6, CDK20, ETV3L, HNRNPA1P11, CPNE9, RP11-367E12.4, CTC-260E6.12, RPL18AP16, IL6STP1, RPL21P32, HNRNPA1P36, NPM1P9, RP11-428O23.1, ATP5MC2P4, RP11-1217F2.9, CTD-2207O23.12, RP11-552F3.12, RP11-102M11.1,
SCG3, AC124914.3, SRRM1P3, HSPA8P11, EIF4A2P5, HNRNPKP3, CBX3P5, TMED10P1, HNRNPCP8, MTND4LP5, ZNF585A, LSMEM1, AC139103.1, AC105402.2, KRT8P33, TAS2R19, SPATA46, RP11-281O15.2, MTA3, RP5-1166A24.1, HSPA8P5, FUNDC2P2, CPLANE1, NPM1P51, ZNF428,
HNRNPA1P43, PLAA, CFAP70, RP11-805F19.4, CTAGE16P, RP11-359H18.2, SGF29, RP11-603J24.7, CELF6, CTD-2083E4.5, CNOT6LP1, RPL31P58, THEM5, RP11-365O16.5, NSUN6, CASP6, ZMYND12, RP11-302F12.2, RPS3AP46, RPSAP61, MTND4P13, AC007326.9, DMXL2, RP11-1275J23.3, GPR82,
ZNF492, SMPX, MT1A, SIGLEC16, AC004019.10, FXNP2, RP11-1074O12.1, RP11-212P7.1, HNRNPA1P37, ZNF849P, OR2D3, DYNLT2, SMIM20, HNRNPA1P13, RP11-832N8.1, RP6-24A23.6, PKD2L2, RPS3P7, RP11-144L1.8, NDE1, DORIP1, RP11-302B13.1, RP11-561C5.4, RPL21P129, FSD2,
RPL12P4, AC126544.4, ANKRD54P1, GMEB1, CACNG2, WDR97, CTD-2647E9.1, RP3-405J10.5, GTF2IP1, RP11-484D2.3, SEPTIN14P12, RP11-252O18.3, CCDC13, SETP20, C21orf58, ZNF396, RPS10P3, B3GAT2, FTH1P7, PFN1P2, RP11-1396O13.2, RNF148, GSX2, TLR10, PIK3IP1,
BRD7P5, RPL17P20, RPL17P26, HNRNPRP1, RP11-365D23.4, RP11-403F21.4, ESYT3, NF1P12, OR1J1, ATL1, RP11-204K16.1, RP11-432M8.12, RP11-114H24.4, CHCHD3P1, SETP3, GPX1P1, IGKV2D-24, OR1AA1P, C22orf46P, TPT1P12, ZNF285, DUTP2, JADE2, IQCE, RP11-73B8.2

Transcription factor: SKOR2 (SKI family transcriptional corepressor 2)
